FTC238 THYROID
Homo sapiens, Enrichr library Cancer Cell Line Encyclopedia

Set type: genes highly expressed in a cancer cell line relative to other lines
Resource: https://portals.broadinstitute.org/ccle/home

Genes (80):
MYADML2, PDPN, LOC158696, C3orf80, LILRA4, ZNF385D, CDH12, CHMP5, MAGEC1, CFAP100, GPR37L1, BRINP3, SUGT1P1, KLHL10, SPTLC3, SHISAL1, CFAP58, MAGEC2, RTL3, WFDC3, CCDC152, FGF1, LOC100505983, TAC4, HSF2BP,
PRDM12, TSPEAR-AS1, PRPS1L1, THAP5, DMRT1, CACNG7, COX7B2, SORCS2, LINC00313, BAALC, DENR, ENPP7, TMPRSS15, CCER1, CHRDL1, SEMG2, LOC100628307, ZACN, MARCHF1, PDHA2, SPAG8, KCNJ14, GLIS1, LOC401588, MAGEB6,
MKRN7P, C7orf57, LINC00317, DSPP, PTGIS, SNORD8, HUS1B, GOT1L1, CLCA3P, ADGRL4, DAOA, HAS1, SLITRK1, SCT, GARIN1B, LOC283867, GABRA3, ADAMTSL3, LOC100506553, CEP57L1, LOC100506418, KCNJ12, LOC100270679, GARIN4, LOC100506377,
LINC01561, LOC100506271, CDX4, MAGEA11, SLC66A1LP
